# regulation of postsynaptic membrane potential

Organism: Mus musculus
Source: Gene Ontology annotations
Aspect: biological process
Evidence codes: EXP inferred from experiment; IDA direct assay; IEA electronic annotation; IEP expression pattern; IMP mutant phenotype; ISO sequence orthology

Any process that modulates the potential difference across a post-synaptic membrane.

Genes annotated directly (14):
- Dpp6 (dipeptidylpeptidase 6): involved in, IDA (occurs in hippocampal formation) PMID:21943606; IEP (occurs in hippocampal formation) PMID:21943606; IMP (occurs in hippocampal formation) PMID:21943606
- Rgs7 (regulator of G protein signaling 7): involved in, IDA (occurs in glutamatergic synapse; occurs in hippocampal formation) PMID:24755289; IMP (occurs in glutamatergic synapse; occurs in hippocampal formation) PMID:24755289
- Fgf14 (fibroblast growth factor 14): acts upstream of or within, ISO (occurs in cerebellar granule cell)
- Hcn1 (hyperpolarization activated cyclic nucleotide gated potassium channel 1): involved in, EXP (occurs in glutamatergic synapse; occurs in hippocampal formation) PMID:18093528; IDA (occurs in glutamatergic synapse; occurs in hippocampal formation) PMID:18093528; IMP (occurs in glutamatergic synapse; occurs in hippocampal formation) PMID:18093528
- Nr3c2 (nuclear receptor subfamily 3, group C, member 2): involved in, EXP (occurs in hippocampal formation) PMID:18547242; IDA (occurs in hippocampal formation) PMID:18547242
- Chrm1 (cholinergic receptor, muscarinic 1, CNS): involved in, EXP (occurs in Schaffer collateral - CA1 synapse) PMID:26472558; IDA (occurs in Schaffer collateral - CA1 synapse) PMID:26472558; IMP (occurs in Schaffer collateral - CA1 synapse) PMID:26472558
- Nos1 (nitric oxide synthase 1, neuronal): involved in, IDA (occurs in calyx of Held) PMID:19038221; IMP (occurs in calyx of Held) PMID:19038221
- Ano6 (anoctamin 6): involved in, IDA (occurs in cholinergic synapse; occurs in spinal cord) PMID:32101737; IMP (occurs in cholinergic synapse; occurs in spinal cord) PMID:32101737
- Adcyap1 (adenylate cyclase activating polypeptide 1): involved in, ISO
- Cdk5 (cyclin dependent kinase 5): acts upstream of or within, IMP (occurs in diaphragm) PMID:16203963
- Rgs7bp (regulator of G-protein signalling 7 binding protein): involved in, IDA (occurs in glutamatergic synapse; occurs in hippocampal formation) PMID:24755289; IMP (occurs in glutamatergic synapse; occurs in hippocampal formation) PMID:24755289
- Kcnt1 (potassium channel, subfamily T, member 1): involved in, IDA (occurs in forebrain) PMID:34664085; IEP (occurs in forebrain) PMID:34664085; IMP (occurs in forebrain) PMID:34664085
- Grin2a (glutamate receptor, ionotropic, NMDA2A (epsilon 1)): acts upstream of or within, IMP PMID:16157280
- Grin2b (glutamate receptor, ionotropic, NMDA2B (epsilon 2)): acts upstream of or within, IMP PMID:16157280

Genes annotated directly: involved in, IEA (46):
- Chrna1 (cholinergic receptor nicotinic alpha 1 subunit)
- Chrna10 (cholinergic receptor, nicotinic, alpha polypeptide 10)
- Chrna2 (cholinergic receptor nicotinic alpha 2 subunit)
- Chrna5 (cholinergic receptor, nicotinic, alpha polypeptide 5)
- Chrna6 (cholinergic receptor, nicotinic, alpha polypeptide 6)
- Chrna9 (cholinergic receptor, nicotinic, alpha polypeptide 9)
- Chrnb1 (cholinergic receptor nicotinic beta 1 subunit)
- Chrnb2 (cholinergic receptor nicotinic beta 2 subunit)
- Chrnb3 (cholinergic receptor, nicotinic, beta polypeptide 3)
- Chrnb4 (cholinergic receptor, nicotinic, beta polypeptide 4)
- Chrnd (cholinergic receptor, nicotinic, delta polypeptide)
- Chrne (cholinergic receptor, nicotinic, epsilon polypeptide)
- Chrng (cholinergic receptor, nicotinic, gamma polypeptide)
- Gabra1 (gamma-aminobutyric acid type A receptor subunit alpha 1)
- Gabra2 (gamma-aminobutyric acid type A receptor subunit alpha 2)
- Gabra3 (gamma-aminobutyric acid type A receptor subunit alpha 3)
- Gabra4 (gamma-aminobutyric acid type A receptor subunit alpha 4)
- Gabra5 (gamma-aminobutyric acid type A receptor subunit alpha 5)
- Gabra6 (gamma-aminobutyric acid type A receptor subunit alpha 6)
- Gabrb1 (gamma-aminobutyric acid type A receptor subunit beta 1)
- Gabrb2 (gamma-aminobutyric acid type A receptor subunit beta 2)
- Gabrd (gamma-aminobutyric acid (GABA) A receptor, subunit delta)
- Gabre (gamma-aminobutyric acid (GABA) A receptor, subunit epsilon)
- Gabrg1 (gamma-aminobutyric acid type A receptor subunit gamma 1)
- Gabrg2 (gamma-aminobutyric acid type A receptor, subunit gamma 2)
- Gabrg3 (gamma-aminobutyric acid type A receptor, subunit gamma 3)
- Gabrr2 (gamma-aminobutyric acid type A receptor subunit rho 2)
- Glra2 (glycine receptor, alpha 2 subunit)
- Glrb (glycine receptor, beta subunit)
- Gria1 (glutamate receptor, ionotropic, AMPA1 (alpha 1))
- Gria2 (glutamate receptor, ionotropic, AMPA2 (alpha 2))
- Gria3 (glutamate receptor, ionotropic, AMPA3 (alpha 3))
- Gria4 (glutamate receptor, ionotropic, AMPA4 (alpha 4))
- Grid1 (glutamate receptor, ionotropic, delta 1)
- Grik3 (glutamate receptor, ionotropic, kainate 3)
- Grik4 (glutamate receptor, ionotropic, kainate 4)
- Grin1 (glutamate receptor, ionotropic, NMDA1 (zeta 1))
- Grin3a (glutamate receptor ionotropic, NMDA3A)
- Grin3b (glutamate receptor, ionotropic, NMDA3B)
- Grm1 (glutamate receptor, metabotropic 1)
- Grm5 (glutamate receptor, metabotropic 5)
- Kcna1 (potassium voltage-gated channel, shaker-related subfamily, member 1)
- Kcna2 (potassium voltage-gated channel, shaker-related subfamily, member 2)
- Kcnc4 (potassium voltage gated channel, Shaw-related subfamily, member 4)
- Kcnd2 (potassium voltage-gated channel, Shal-related family, member 2)
- Kcnk1 (potassium channel, subfamily K, member 1)

Complexes and other annotated entities (10):
- Neuronal nicotinic acetylcholine receptor complex, alpha7-beta2: involved in, IEA
- Neuronal nicotinic acetylcholine receptor complex, alpha9-alpha10: involved in, IEA
- Muscle-type nicotinic acetylcholine receptor complex, alpha1-beta1-delta-epsilon: involved in, IEA
- Muscle-type nicotinic acetylcholine receptor complex, alpha1-beta1-delta-gamma: involved in, IEA
- Neuronal nicotinic acetylcholine receptor complex, alpha7: involved in, IEA
- Neuronal nicotinic acetylcholine receptor complex, 3xalpha4-2xbeta2: involved in, IEA
- Neuronal nicotinic acetylcholine receptor complex, alpha3-alpha6-beta4: involved in, IEA
- Neuronal nicotinic acetylcholine receptor complex, 2xalpha4-3xbeta2: involved in, IEA
- Neuronal nicotinic acetylcholine receptor complex, alpha4-alpha5-beta2: involved in, IEA
- Neuronal nicotinic acetylcholine receptor complex, alpha3-alpha6-beta2-beta3: involved in, IEA

Further genes annotated to more specific terms (57):
- Adora1 (adenosine A1 receptor)
- Adora2a (adenosine A2a receptor)
- Adrb1 (adrenergic receptor, beta 1)
- Adrb2 (adrenergic receptor, beta 2)
- Atxn1 (ataxin 1)
- Bdnf (brain derived neurotrophic factor)
- Begain (brain-enriched guanylate kinase-associated)
- Chrm5 (cholinergic receptor, muscarinic 5)
- Chrna3 (cholinergic receptor, nicotinic, alpha polypeptide 3)
- Chrna4 (cholinergic receptor, nicotinic, alpha polypeptide 4)
- Chrna7 (cholinergic receptor, nicotinic, alpha polypeptide 7)
- Ckap5 (cytoskeleton associated protein 5)
- Cntnap2 (contactin associated protein-like 2)
- Cx3cl1 (C-X3-C motif chemokine ligand 1)
- Dgki (diacylglycerol kinase, iota)
- Drd4 (dopamine receptor D4)
- Fmr1 (fragile X messenger ribonucleoprotein 1)
- Gabrb3 (GABRB3, gamma-aminobutyric acid type A receptor subunit beta 3)
- Ghrl (ghrelin)
- Glra1 (glycine receptor, alpha 1 subunit)
- Glra3 (glycine receptor, alpha 3 subunit)
- Glra4 (glycine receptor, alpha 4 subunit)
- Grid2 (glutamate receptor, ionotropic, delta 2)
- Grik1 (glutamate receptor, ionotropic, kainate 1)
- Grik2 (glutamate receptor, ionotropic, kainate 2 (beta 2))
- Grik5 (glutamate receptor, ionotropic, kainate 5 (gamma 2))
- Grin2c (glutamate receptor, ionotropic, NMDA2C (epsilon 3))
- Grin2d (glutamate receptor, ionotropic, NMDA2D (epsilon 4))
- Hcrt (hypocretin)
- Insyn1 (inhibitory synaptic factor 1)
- Insyn2a (inhibitory synaptic factor 2A)
- Lrrk2 (leucine-rich repeat kinase 2)
- Mecp2 (methyl CpG binding protein 2)
- Mef2c (myocyte enhancer factor 2C)
- Met (met proto-oncogene, receptor tyrosine kinase)
- Mpp2 (membrane protein, palmitoylated 2 (MAGUK p55 subfamily member 2))
- Nlgn3 (neuroligin 3)
- Npas4 (neuronal PAS domain protein 4)
- Npff (neuropeptide FF-amide peptide precursor)
- Oprm1 (opioid receptor, mu 1)
- P2rx1 (purinergic receptor P2X, ligand-gated ion channel, 1)
- P2rx2 (purinergic receptor P2X, ligand-gated ion channel, 2)
- P2rx3 (purinergic receptor P2X, ligand-gated ion channel, 3)
- P2rx4 (purinergic receptor P2X, ligand-gated ion channel 4)
- P2rx5 (purinergic receptor P2X, ligand-gated ion channel, 5)
- P2rx6 (purinergic receptor P2X, ligand-gated ion channel, 6)
- P2rx7 (purinergic receptor P2X, ligand-gated ion channel, 7)
- Ppp1r9a (protein phosphatase 1, regulatory subunit 9A)
- Ppp3ca (protein phosphatase 3, catalytic subunit, alpha isoform)
- Rab3gap1 (RAB3 GTPase activating protein subunit 1)
- Sez6 (seizure related gene 6)
- Slc17a7 (solute carrier family 17 (sodium-dependent inorganic phosphate cotransporter), member 7)
- Slc1a7 (solute carrier family 1 (glutamate transporter), member 7)
- Slc29a1 (solute carrier family 29 (nucleoside transporters), member 1)
- Snca (synuclein, alpha)
- Syt1 (synaptotagmin I)
- Trpv1 (transient receptor potential cation channel, subfamily V, member 1)

Identifier: GO:0060078
Synonyms: regulation of post-synaptic membrane potential
Parent terms: is a regulation of membrane potential
Child terms with annotated genes: excitatory postsynaptic potential (71); inhibitory postsynaptic potential (15)
